# ubiquitin protein ligase binding

Organism: Homo sapiens
Source: Harmonizome dataset GO Molecular Function Annotations 2023
Set type: molecular function
Association: gene-molecular function associations from curated gene annotations
Measurement: association by literature curation

Interacting selectively and non-covalently with a ubiquitin protein ligase enzyme, any of the E3 proteins. (Gene Ontology, GO_0031625)

Genes (272):
CCT2, RPL5, CXCR4, GPR37, UBE2D2, SMAD7, RPS27A, PA2G4, ERBB3, TRAF4, USP25, SPOP, RIGI, AXIN2, SMAD2, BCL2, PCBP2, SUMO2, MAP1LC3A, SMC6, RALB, HSPA9, USP13, ARIH1, BAG6,
PPARGC1A, GABARAPL2, RBX1, MAGEA2, MFN2, GGN, POLR2A, PRKACB, GABARAPL1, ZNF675, FZD8, NAE1, DNM1L, NPLOC4, PER1, PML, JUN, ANKRA2, HSPA8, NEDD8, SHPRH, BECN1, HERC2, HSPA6, UBE2W,
SLC67A1, TUBB2A, SPART, CUL3, MC1R, ZNF746, CHKB, LTBR, FBXO7, CALR, SPOPL, DTX1, SNX9, DIO2, KCNH2, EIF4E2, FOXO1, UBE2D3, FBXW7, RTN4, MDM2, PIAS4, LAPTM5, UBE2B, ISG15,
UBXN7, PTPN22, UBE2A, HDAC6, UBB, RNF40, UCHL1, FZD4, CUL5, CDKN1A, PRKAR2B, DBT, TPI1, ARRDC1, TCP1, CTNNB1, SCN5A, UBE2J1, FHIT, TNFRSF14, GPI, CASP8, ACVR1B, TXNIP, POU5F1,
UBOX5, IKBKG, GABARAP, VCP, TRAF1, CUL4A, UBE2D4, TRIB1, BAG1, NDUFS2, MAP1LC3C, AXIN1, HSPA1L, ABI2, RAD18, PATZ1, XRCC5, PRKAR2A, FZD5, UBE2J2, SMAD3, HM13, FAF1, RB1, MAP1LC3B2,
TP53, ERLIN2, YWHAZ, RIPK1, TRIM37, NFKBIA, ATP6V0C, RPA2, LAPTM4B, TNK2, CAMLG, RHOBTB3, TRAF3, HSPBP1, SLF1, MUL1, DNAJA1, HSPA5, NGFR, PINK1, TNFRSF1B, ARRB2, UBA52, FZD6, RPS27AP5,
BAG5, MC4R, TMBIM6, GABARAPL3, SCAMP3, UQCRC1, UBE2K, FATE1, AICDA, HSP90AA1, BAG4, UBE2D1, UBE2G1, CHEK2, AMBRA1, PYHIN1, UBE2L3, TRIB3, TRAF5, RFFL, LRPPRC, RNF8, SYT11, RPL11, SLC25A5,
CBS, USP2, SKI, STUB1, SMAD5, UBE2N, HAPSTR1, RNF31, BRCA1, SUMO1, YWHAE, RELA, UBXN1, KDM4A, JAK1, CASC3, HIF1A, GSK3B, PRKAR1A, CUL1, GLMN, ASB4, APC, SMAD6, EGFR,
YOD1, CASP10, CLU, BLZF1, ACTG1, ATXN3, HSP90AB1, SNCAIP, PSMD1, JKAMP, CCDC50, WRAP53, NEK6, APBB1, HSPA7, ARRB1, TRIM28, FANCL, RPL17, EGR2, HLTF, RNF186, TRIB2, DAXX, SLF2,
PSMA3, MFHAS1, AUP1, UBE2L6, PRKACA, ELOB, CUL4B, CDKN1B, MAP1LC3B, MID1, DAZAP2, HSPA1A, VCL, NKD2, OTUB1, TUBA1B, WASHC1, PRKN, MAGEC2, PRDX6, PACRG, HSPD1, UBE2T, IKBKE, RNF20,
TSG101, RRAGA, FAF2, TANK, CUL2, MOAP1, RALA, PRR5L, BCL10, DERL1, TRAF2, SQSTM1, CD40, UBE2L5, RNF34, HSPA1B, TRIOBP, DET1, NFE2L2, SMG5, ABCB1, WFS1

Link: http://amigo.geneontology.org/amigo/term/GO:0031625
